Organism: Homo sapiens
Source: Harmonizome dataset DepMap CRISPR Gene Dependency
Set type: cell line
Association: gene-cell line associations by sensitivity of cell line to gene knockdown
Measurement: relative cell proliferation

Genes (1811):
FAM9B DEPDC4 EGFL6 ZFP2 STAM PDCD1LG2 TLR8 FMR1 GPR65 MOB1B PPP1R42 ELMOD2 TTC12 PLEKHA7 CCDC73 CCDC152 BIVM ZNF614 ZBTB46 ZNF721 MLEC PLD2 RBM24 CAMK1D RFNG
ZNF544 CXCL10 ODAPH B3GLCT PTPRN TAS1R3 TSSC4 TFEC TDRD9 LARP1B SERPINB12 CUZD1 C10orf120 ABCG4 TNNI2 GPR152 ASAH1 RP1L1 TM4SF19 HEBP1 PTPRA RBP2 DAW1 ULK4 ADI1
CYP20A1 MTMR10 ARHGEF10L CES1 TH TLR2 MIER2 PCDHB14 IFT70B HNF4A IKZF5 LRRIQ3 NXF3 TLR4 C20orf173 AKR1B1 VSIG2 MX2 ZNF763 GPR12 RFX3 IL19 UGT1A9 ENTPD3 ZNF850
LY6G5B PIH1D2 TMEM17 BBS5 USH1C BMP2K GAL PAAF1 AKAIN1 FBF1 C11orf58 ADGRG5 ANKRD7 SESTD1 ST6GALNAC3 ASCL2 METTL18 PHYHIPL TMUB1 ROCK1 RANBP6 DGAT2 APOBEC4 ZNF556 MCTP2
ANK2 C11orf21 AREL1 FAAH2 PTPRD SLC35F5 PPEF2 FRMD1 MBOAT1 ZNF497 BAIAP2 P2RY14 CRISP2 IL17A ACTR3B MBL2 SLC7A2 INSC RNF186 RELT CD300LF CLTRN ABHD5 CISD2 CFAP251
PKD2L2 EPGN POLR3G ERBIN ZNF440 TRIM23 RNF182 PZP ZNF891 UGT2B7 CD300A LMBR1 PIGA OSBPL10 ZNF765 MFN1 APCS TRIM21 BCL2L14 NBEA BEX3 TOMM34 PCDHA5 ARFIP1 ADGRG2
PTHLH NAB1 ICA1L GHITM PIBF1 MXI1 KRTAP13-2 MYT1 PHAF1 EFHD1 MRGPRD GBP6 VAMP4 DDI2 NT5DC3 NUB1 EPN1 METTL6 NRROS SCGB2B2 ZNF382 TXLNG EPHB4 ZMYM4 AMTN
RELL1 FBXO30 ACTRT3 SATB1 RANBP17 SAMD10 GIMAP6 MT4 ZNF41 RNASE8 TNFRSF9 ARPIN APH1B HELT SMYD4 ZNF398 RNF121 RPTN KCNQ1 LIPH SYNPR SGCG CDX2 ARL4A IL31
OVOL1 HIP1R TRPM5 LZIC MYADML2 CDC42BPA ORMDL1 NSUN7 FAM117B ANKRD44 SNX7 LRRC14 CYP2C19 TRIB1 BMPER KIR3DL1 MAP2 MTUS2 MANSC4 RNF208 PAK3 ZNF548 ZKSCAN4 NME9 CBX4
MORC1 FAM161A CD300C TPCN2 BRDT ARMCX4 ELF1 AKR1E2 RNF34 PIGN SPAG7 CRH C1QTNF12 PPP1R17 MAP7D2 SKIL FYN AADACL3 HIBCH IFIT5 CYP2A7 EIF2D TCEA2 PPP2R3A SLC39A3
EIF2AK2 P2RY2 RPL39L LCP2 C18orf54 CRABP1 KHDRBS3 ANKMY1 EMCN QSER1 CCDC179 BMP10 DNHD1 RIT2 ADAT1 ZDHHC21 ZNF26 OLR1 DYRK3 KCNC1 ERLIN1 FPR2 UGT1A7 GRIA2 CD247
PXDNL ABTB3 CIMIP6 LRRIQ1 ARID5B VN1R1 P4HA2 IFNA6 CELSR1 TPD52L3 CHD9 TLK1 ZNF773 LAMP5 DNMT3L BPIFA2 POPDC3 EDARADD FTO TMEM94 EXO5 SLC45A3 CORO1B SCARA3 ZNF157
PALM CHIT1 WIPI1 DHRS2 TOP2B GLB1L GASK1A AKAP14 DEFB121 TCIM TEX55 CMTM8 MIF4GD SLC35B3 DUSP14 FAM217B ING5 SSR4 ZNF547 DNAL1 PIGB BEX2 TNFRSF19 POC5 PRLH
TMPRSS12 KCNK2 C18orf32 KRTAP21-3 DSG2 MAGEB1 PRDM2 ZNF16 RASSF2 B3GALT1 ARF5 MPHOSPH9 RHOU DCLK2 CXCL11 ARHGEF17 SLC33A2 ATP6V1G3 CELA3A SCRG1 KRTAP25-1 OTOA SMCO3 LRRC19 PYCR3
LY86 PACS2 AGAP1 PLEKHB1 STARD10 CCDC25 GLOD4 CD72 GLDC TMEM134 CCDC112 CCNG2 PATE3 ART1 GP5 ZNF83 SOS2 AIRE DPP7 LSP1 IL22RA2 KPNA3 AUTS2 FHIP1B MMRN1
AGMO MMAB UNC79 RPH3AL SULT6B1 LLGL2 CLBA1 KATNIP ARMCX6 IL17REL PRSS55 CASD1 PTPRN2 TSPAN32 KRT6A MYO16 ZNF784 FOSB STARD5 ADAMTSL1 MYOD1 CNTN4 EMP1 ZNF500 DCBLD1
FNBP1 RNF157 LNPK MANEA FAM3B WNT2 HEBP2 FUT7 TXLNB GAA RNF224 ZNF226 CWC27 WWC2 DCLK3 FGF19 FAM216A SYT9 ZNF319 CCDC127 MTCP1 B3GNT3 FAM184B GAB4 AMIGO3
PKHD1L1 SSX2IP C4orf33 PTH1R CYP2R1 CNGA4 KCNV2 CYP27A1 NIPSNAP3B PCGF1 UROC1 KATNBL1 MORN5 SELENOS THAP10 SERPINB3 SIRPG OMP RS1 ACER2 PITPNM1 DYNC2I2 FOLR1 ETV5 EMC9
CPTP BTRC SMAD7 CPSF4L PFN4 RNF169 CCR8 B3GALT2 MNX1 CFAP46 SSTR2 DRC9 NOD1 ATP5MC3 SERPINA12 LBHD1 MAGEB4 SSR3 AMZ2 STAR VCAM1 RBM6 ARMCX5 ZBTB21 BATF3
CDK17 MICA SPATA33 UAP1L1 COL4A2 KLRG2 CEL N4BP2L1 TMEM26 GNG12 APOF KIAA1549L NTMT1 DSP HNF1A IL33R CTSD TM4SF18 KRTAP20-2 ABHD12B CREB5 NRP1 CARNS1 RCAN1 FBN2
SH2D3A SH3BP4 SBF1 MCOLN3 NCF4 PID1 IRGM PLCB3 SMAD4 ARHGDIA MUCL3 DPH7 PRICKLE1 GARNL3 FXYD5 PPIL3 CBX6 NUDT12 ARHGEF19 PCDHB10 PABPC5 LYPD5 ERI3 LRGUK CABP4
TP53TG5 C19orf73 CXCR3 SORCS3 FCHSD2 APOD KDM3A COL19A1 LRRC72 CEACAM4 BMX HABP2 HSPH1 KDM7A CLEC2A CDRT15L2 ATP6V1G2 DRC7 CDRT15 ERMAP THAP3 ARID3A KLC1 DFFA LCE3B
PIGR NANS SMIM24 DNTT ZNF385A ZMAT1 WASL CERS5 CSTPP1 CCDC166 CD248 PHYHD1 TK2 BDNF SRARP FOXJ2 DNAJC16 DUS1L SNAP25 BSPH1 GAL3ST3 TSHR DHCR7 BOD1L2 ASB13
GPR156 MAPK8IP3 SLC5A3 MYLK GPR34 ATP2B2 NT5C3A ABCB8 RTP4 CCKAR EPM2A WEE2 LCN8 CMTM6 KPNA5 C1GALT1 PSAPL1 BPHL ZNF229 CHRDL2 PALD1 AOX1 CABP1 RGS19 TTPAL
IFITM10 IFNB1 GIMAP2 SETD7 P2RY6 ZNF132 KIR3DL3 HOXD12 VGLL4 ELOVL3 CACNA1C EML2 ZSCAN31 PANK4 ARG1 NRXN2 ZNF699 KDM2B ERLEC1 H4C9 H4C3 ZNF318 PCDHGC5 MROH1 INPP5J
ZNF514 ZC3H12A BBS9 ZNF480 BSCL2 NEU4 ORMDL2 ZDHHC20 SNX6 FAM168A PUSL1 ZNF672 MPG GCNT3 NT5C1B OGFOD2 MTA3 FOXJ1 SYAP1 ZNF512 PCDHB13 KCTD3 SLC71A1 CNPPD1 ALOX5AP
CLEC4D GCGR TPD52L2 RDH8 ZNF519 PCDHB11 GPR161 H4C6 EBAG9 PFKFB2 AK3 KATNA1 MRGPRF F2RL2 DPYSL5 TNFSF8 CALCB CCDC8 NAV2 PPP1R1C ACY3 TVP23A RNASE11 C5AR2 ITGB3BP
CDH7 CD109 ZNF322 MEIOB PACRGL ACACB TMEM150C GSG1 GAB1 GPM6B RPS6KB2 STARD13 LPGAT1 FBXO44 ASIC3 CRY1 ACADL NEUROD6 AGAP3 CHRM1 CCDC88B ZNF184 GGA3 CBX3 GPR101
FBXL22 CFAP184 CYP27C1 SLC3A1 ECEL1 CCR4 TRABD RABL6 STK25 CCDC146 TRPV1 CATSPERQ RANGRF CASKIN2 IL1RAPL1 TAF1L GIMAP5 UTS2 CCDC63 PAX4 SP140L KCNJ11 GP1BA AOC1 SHOX2
PTPN3 PTGIR CST2 CNOT6 ATP6V1C2 FADS6 SH3D19 DNAJB8 BFSP1 MTMR14 MAFG KITLG CDCA2 FLG2 SDK2 SCRIB B3GALNT1 CCDC183 LKAAEAR1 THYN1 COL1A2 KLRC1 MCRIP1 ZBTB7B BTG2
MTHFD2L C5orf34 DNAJB2 HCN4 PTPN2 LRP2BP PRKAG1 ZNF140 CCNE2 ANKRD30B NINJ1 IDH1 PLCD1 LTBP3 GLRX TBC1D16 JADE2 SFXN4 UGT2A1 CLPSL1 MTAP C12orf43 SLC35A2 MMEL1 PALLD
FGD2 GLUD2 MME CYTL1 GCNA TNN PITPNC1 GALNT7 SIRPB1 PALS1 SMARCAD1 NDRG4 QRICH2 KL GLRA3 RIT1 EID1 SLC35H1 KIAA1210 SLC1A5 TLR7 MAPK15 COPS7A LGI2 ADNP2
ZBTB8A PRPSAP1 NPHP4 LIN28B SPHK1 TBC1D22A EFCAB6 DGKI BDH1 ZNF250 TMEM44 PRKACA ACBD7 GPR55 RNF114 SGIP1 CCDC116 ATP5MK LPAR4 SCRT2 IFI27L1 PLCD4 SLC51A DOP1A GTPBP1
RLIG1 KCNJ16 DYNLRB2 CMTM5 GPRC5D HECW2 UBE2A MMP19 DGAT1 ANGEL2 MYDGF DPYSL4 REPS2 ACSL5 ILKAP ELOVL4 SH3TC1 KIF17 NRCAM B3GNT6 P4HB ZNF346 RLN2 SLC6A20 PUM3
RNF41 CABIN1 STK40 GLYAT SFTPA2 MYH4 USP43 NRIP3 H3C10 PIGZ ZMIZ2 CAPN14 KDM1A ABL2 SLC6A9 PEX16 PPP1R37 PRSS38 SCARB2 ZNF662 NRTN MTNR1A MYL12A RASL12 ATP11A
SPINT3 RGS1 KCNAB3 RNF223 LDLRAD3 UGT2B17 ZKSCAN2 ZNF557 IDI1 ZNF224 PROX1 GAL3ST2 INCA1 HSPA2 BAIAP3 GRK4 TAS2R38 CDH12 HLA-F VPS4B SLC52A2 RSF1 CALR TXNDC9 SDC1
LYZL4 ZNF737 RNLS HNRNPLL BLOC1S6 IST1 HSD17B14 OCSTAMP KCTD15 S100G OTOG PRDX4 C1QTNF1 LRRC51 DCDC2 CR2 POGK INHA HENMT1 CAV2 CPT1A INPPL1 ASB18 CASP10 VAMP1
CEP19 HDAC6 TGM5 CAV3 THEM6 FN1 VSIG1 EDDM3B TRIM2 TMEM217 ITGB4 SLC17A7 TESMIN COL20A1 PLGRKT CDX1 KCNU1 DDR1 CSTA AGR2 MYNN HCAR2 SLC19A2 C14orf119 CPN2
TSPAN6 ZDHHC7 ZNF804B GUCY2C NOXA1 LHFPL5 CIB1 DIRAS1 GPRC5C CCDC82 CLEC2B IFRD1 HADH PIGG PRG4 FBLN5 HYCC2 ABCA2 OSBP2 WNT6 NDFIP2 RERGL XRCC4 KIFC2 UEVLD
FASTK NIPA1 ZBTB24 IL40 CALCA FAM194C ANKRD42 H3C12 TMC6 CMAS FAM187B TRIM68 ASB14 FKBP2 ELMOD1 FLACC1 ZNF836 FARP2 CLDN16 GABARAP IYD SEC11A PDX1 A1CF SLC5A12
CITED1 FKBPL ALPG CDC42EP3 TIGD4 GRIN2A VRTN HDAC8 OTUB1 SHISA2 FYTTD1 TSPAN13 AIP EXOG FRMD5 HOMER2 VTA1 ACAP3 RDH13 SMAD6 CDC42EP4 CATSPERE NUP37 SH3YL1 AKT1
POU6F2 TRIM58 RREB1 JAKMIP3 TMEM235 SPACA7 BCAS4 F10 BNIP3L PDZD9 SPATA17 OAS1 TRPM8 HELB PDZD4 PRDM13 CDR2L STPG1 APOA2 CETN1 S100A8 OXCT1 XRRA1 LDAF1 ZNF620
MAN2A2 IQCJ TTC7A PLA2G2F SLC22A4 TNFRSF10D MAP4 DMRT3 MYL12B RBM26 NR1D2 PIGT ZKSCAN8 XDH ARSL PAK1 TBX10 STAMBPL1 TOGARAM1 TOP1MT POMGNT2 TCTN1 IDNK DENND2B TRAM1L1
MISP ZNF606 ARSI ALLC CLRN1 SETD1B C11orf86 CSNK2A1 STRN RFTN2 CYTH3 ZNF800 FER1L6 KLHDC8B SH3BP2 PLEKHJ1 PRSS58 MYOM3 CFAP144 PHTF1 FSCN2 NKX1-2 FBXL16 IRF2BP2 SUSD1
RGS5 GFRA2 PPP2R2B UMOD LRRC24 CELA3B FAM110A ANKRD10 CHN1 BCAS1 CIMAP1D GPR146 ZNF253 TRAK2 CRHR2 ZFAND2B JPT2 PMEL SRXN1 ACER1 LAP3 STAC EIF5A2 CACNA1E HCK
NEXMIF TSHZ2 SFRP1 EOMES H4C1 TNIK MEX3B METTL9 CLDND2 AIMP2 ASB5 FAM149B1 PIGQ SMOX LEPR LINGO1 ZNF709 NEK8 RPA4 MAF1 ELF3 CCDC157 TCF15 SOX6 MID1IP1
CRTAP ASB12 GSTA4 GULP1 ARPC1A PLK3 RAI14 EVPL GPD1L ZNF691 MUC20 RFLNA FGG EXOC3L2 TMEM236 COPS7B CTNNB1 KCNE3 HEPACAM2 C2 MIB1 NHERF1 PAQR3 PIGY MUC1
CBARP DNAI2 SLC38A8 ZNF182 OSTN RGR AIPL1 KIAA2013 WDR19 FRYL CFAP58 TPST2 ARNT2 LCN6 LDLRAD2 RIMS2 ANKRD6 DCN ARAP1 TDG NRBF2 PPP2R2C CNTN6 ZNF155 LIX1
ZMYND11 CDH16 MFSD11 TRIM54 SLC36A1 CARD14 UBE4A KIAA0408 UBQLN3 SENP5 NSDHL PCBD1 MLPH ADAMTS18 PLA2G2A BMPR1A CHRND CDC42BPG CCDC91 ZNF302 CYGB ARHGAP44 GLB1 ZNF567 CPNE9
ZIC3 DET1 UBE2J2 B3GNT2 MYB INS DRD1 TCHHL1 ANKRD61 PHKA1 RPH3A ADCYAP1 PLEC ZBTB45 UBE2K NIBAN1 ITFG1 CLEC2L RAPSN TAB3 SMARCD3 CDCA3 CBX2 CEP83 AKT1S1
ASPSCR1 MAGEB17 SGMS1 PLLP HORMAD2 NAT2 FERMT3 CPEB2 LBP SUFU LRRC75A NACC2 SCGB1A1 BMAL1 ENKUR MLANA RHCG PRKX CDYL CNGB3 FAM43A CGGBP1 TBXA2R RASGRP2 MLYCD
LGALS16 UPK1B BNIP3 PLA2G12A MMP26 KCNG3 BMPR2 UNCX CKLF ADAM10 ZNF10 SEL1L NTSR1 MYL10 TTC8 ZNF428 SGPL1 BMP2 MKI67 MSRB1 ACSF3 KMT5B HOXA7 STMN4 PTGFR
KCNJ6 ZNF559 RBP3 HELLS WSB2 FASTKD2 CALY ARL15 HSBP1 CTIF KHK PIK3C2A SNTG2 SLC6A1 IFT80 YOD1 VEGFD MBD3 SSR2 TBC1D4 IFNAR2 CCR5 KPNA7 PLA2G3 SLC25A53
RPEL1 APOA4 SPATC1 IFNA14 ASIP SLC39A11 ELOVL2 KCNJ15 DISP1 SIM1 ZNF512B GIN1 PLSCR4 SRMS BMI1 FAH VOPP1 COL4A3 SLC22A16 LRP2 RABL2B FAM186A REN LEFTY2 WDR35
LRPAP1 TERF2IP EDEM3 CDA CBLC H3C1 B4GALT3 SDCCAG8 TNF MESP1 LY6D CASP8 PIGV FUCA1 RANBP3L TMPRSS15 MYO7A SLC9A7 BAD LRRC20 KLKB1 A2M TEDDM1 AQP12B FOXH1
AP5M1 TCF7L2 PMM1 GPER1 PDGFA CIMIP1 DNAJB13 SPX LANCL2 UPP1 SLITRK6 LDB2 SDF4 LRRN2 FDFT1 ZNF366 SOCS5 YBX3 ALKAL2 FAP DRC1 TAS2R42 TADA2B CFAP92 ABCB9
HSPB7 ZSCAN23 SPMIP10 FAM153A LYPD2 HFE CELF1 CSN2 PCDHA9 GOT1L1 ADCK2 MXRA8 PRRG1 IAH1 GNL1 SPTLC2 F8 RING1 PRKG2 ARL13A CCNA1 KCNK9 TXNDC2 TCEAL5 UCN3
SH3BGRL3 ZNF618 ZNF280C LZTS1 ANO1 CAVIN1 JPT1 IL9 CLYBL TMCC2 CATSPERH HEG1 IGFBP2 PGM2L1 MYL3 SPEF2 COTL1 CHCHD10 ATP9A RNF128 VWA1 GIMAP8 ADIPOQ TMEM50B QPCTL
POU3F4 ADGRG7 IL12RB2 SMIM13 ITPR1 CNFN PBLD TBC1D10C MAN1B1 RAF1 PROSER1 MALT1 CRYAA DCAF12L1 SLFN14 CAPN3 CTTNBP2 KIF7 VASH2 ERICH3 TMEM176B MORC4 KCNH4 GID8 NUDT7
CCSER1 LEF1 MEIG1 CFB METTL24 PRKAA2 ATP4B PITPNA LCE3C HMBOX1 FBXO6 KCTD1 KIAA1755 TRIM22 SUPT20H CKB GABRB2 CD4 ZNF84 KAT2A THBS3 STK36 CDC34 HSD17B7 BLM
BSND CTLA4 GCC2 CD302 ATPAF1 ZBTB22 APBA3 APOC2 MCM8 PEX6 UCP2 IL17RC KCNIP1 ABI2 ANPEP PPP1R12C IZUMO3 ZFP69 ENDOV ID2 MROH2B ACBD5 ZFP3 EML1 HRH2
CYB5R3 FAM47B AGRN SESN3 RPUSD1 DEGS1 SNCAIP SRSF5 CTCFL PDE4A FAM209A LMOD2 ZIK1 ZNF121 MFGE8 PIGL PRIMA1 CFP RASGRF2 LCN15 WNT3A ISLR LRRN4 VAX2 ODAM
PCDHA2 DCHS1 ITK ZG16 NUDT8 NME4 LRRN3 ADAMTS17 ANKAR SHOC2 HMG20A OXLD1 CNIH4 AMZ1 SMIM21 ATP5MGL CNOT6L COMMD5 PRPS1L1 HSPBAP1 RGS10 ATP11B GABRP DAPP1 GPR6
IL2 DOK4 PATE2 TNS1 DSG1 MUSK SOX9 MZF1 CCL18 NPR2 ATP6V1B1 IL12A CDH5 CHD8 SLC25A10 TMEM9B ZACN YTHDC2 FOXA3 ZPBP PPP1R27 IFT43 FBRSL1 TULP3 USP12
GRIN3B REG1A APOH STEAP1B PLXNA3 KCNK7 RORA H4C7 PDCD1 DYNLT3 TRIML1 SEL1L3 TRPT1 C5 HDDC3 IL2RB SNX3 C10orf88 MICU3 EGFR CDKN2B ATP1B2 THAP5 TIA1 CXCL13
TMEM14A DNAJA2 ANP32A HACD2 ZNRF4 OSTF1 OGN SYT1 DNASE1L1 DPYSL3 EXD3 H3C2 CPA5 CDC14A ACOT13 ABITRAM PCDHAC2 MAP6 SYNGR2 ASB11 PLCH2 GOLGA5 IFT56 SERPINB7 ZNF473
CDCA4 ETS2 NOTCH1 IFI27L2 NOTUM TMEM132D NEK9 MAP1LC3B2 DCAF8L1 MBOAT2 MLF2 ALG6 ZNF215 LGI3 SLC7A1 POTEC VEGFB CXCL3 HBZ RGL3 PAFAH1B3 APOLD1 CD163L1 XPNPEP2 LNX2
DPEP1 FGL1 INSRR UBLCP1 ZNF576 ASCL3 DOCK3 FASN SLC66A3 CXXC1 ZCCHC13 H4C5 UPK1A TMC7 MEPE PDK1 SLC25A33 SLC12A3 YAP1 RAD9B ENAM CAMKK2 PPP1R3E YIPF2 CES2
CYP4F22 LAG3 TSPYL4 SPHK2 MID2 DAB1 NKIRAS1 ZNF385D TUBA1A FBXL3 CARMIL3 ODF2 FAM110C ZNF524 STUB1 DRC3 PCDHGB6 MSMO1 ITPRIPL2 SLC17A2 RSRP1 B4GALT1 ABCA7 GALR2 TGFBI
PSKH2 EEF1E1 PLIN3 EDRF1 SFTPA1 PCCB ZNF775 HIP1 FYCO1 AVPR1B GZMA SCRT1 ASB6 CACNA1B ZBTB7A LAMP2 NKD1 SLC26A4 PLEKHH2 CALHM3 RAC3 HS1BP3 UPP2 LIMD1 CASQ2
PLA2G4A LURAP1L SPAG1 KCNH2 AP5Z1 SYNJ2BP HDIP1 CHADL PTPN6 KRTAP5-3 PDP2 TKTL1 TMTC3 NPNT IQCF6 MYT1L SPEM1 ACSM5 PEBP4 CREB3L1 PCBP3 PKN3 NIPAL3 BCHE MGAT5B
CLCC1 KRT37 WIPI2 COL24A1 PRKAG2 TRPV2 PINLYP RUFY3 PKIA ACTRT1 ATRNL1 RAB4A LAMP1 FAM163B PLIN1 AGPAT4 ADGRB1 HOXD10 CREG1 FRZB ACAD11 LHFPL6 SH3BGRL2 SYNGAP1 PCARE
ENPP6 DDX25 CHRNB3 WNT4 PLXND1 SPHKAP NICN1 ZNF175 XYLB KCNB1 KCNA7

Gene set: DIFI
cell line derived from -666 (Catalogue of Somatic Mutations In Cancer)
Link: https://depmap.org/portal/cell_line/ACH-002233
